microRNA set: polyadenylation-dependent snoRNA 3'-end processing (GO:0071051)
Species: Homo sapiens
Database: miEAA, GO Annotations indirect mature

microRNAs (178):
hsa-miR-3675-3p hsa-miR-599 hsa-miR-7-5p hsa-miR-4674 hsa-miR-7977 hsa-miR-507 hsa-miR-192-5p hsa-miR-6776-5p hsa-miR-378g hsa-miR-5189-5p hsa-miR-5692a hsa-miR-31-5p hsa-miR-4284 hsa-miR-96-5p hsa-miR-548c-3p hsa-miR-30b-3p hsa-miR-887-5p hsa-miR-4266 hsa-miR-222-3p hsa-miR-339-5p hsa-miR-485-5p hsa-miR-7150 hsa-miR-4797-5p hsa-miR-6780a-5p hsa-miR-939-3p
hsa-miR-6771-5p hsa-miR-3188 hsa-miR-4645-3p hsa-miR-4772-3p hsa-miR-4768-3p hsa-miR-5699-3p hsa-miR-484 hsa-miR-455-3p hsa-miR-4437 hsa-miR-6742-3p hsa-miR-1238-5p hsa-miR-340-3p hsa-miR-4481 hsa-miR-5193 hsa-miR-766-3p hsa-miR-7106-5p hsa-miR-30a-3p hsa-miR-519e-5p hsa-miR-6883-5p hsa-miR-193b-3p hsa-miR-182-5p hsa-miR-3190-3p hsa-miR-373-5p hsa-miR-302f hsa-miR-30c-2-3p
hsa-miR-612 hsa-miR-6499-3p hsa-miR-124-3p hsa-miR-4695-3p hsa-miR-6511a-5p hsa-miR-542-3p hsa-miR-665 hsa-miR-3174 hsa-miR-515-5p hsa-miR-377-3p hsa-miR-1827 hsa-miR-1-3p hsa-miR-10a-5p hsa-miR-6829-3p hsa-miR-6791-3p hsa-miR-6884-5p hsa-miR-6736-5p hsa-miR-206 hsa-miR-6788-5p hsa-miR-942-3p hsa-miR-6720-5p hsa-miR-1281 hsa-miR-548as-3p hsa-miR-891a-3p hsa-miR-4779
hsa-miR-3689c hsa-miR-4252 hsa-miR-564 hsa-miR-371a-5p hsa-miR-129-5p hsa-miR-6516-5p hsa-miR-1285-3p hsa-miR-6767-3p hsa-miR-541-5p hsa-miR-3611 hsa-miR-1273h-5p hsa-miR-6077 hsa-miR-1271-3p hsa-miR-6514-3p hsa-miR-7160-5p hsa-miR-3929 hsa-miR-4478 hsa-miR-4745-5p hsa-miR-889-3p hsa-miR-4421 hsa-miR-4320 hsa-miR-10b-5p hsa-miR-214-5p hsa-miR-6799-5p hsa-miR-374c-3p
hsa-miR-521 hsa-miR-30c-1-3p hsa-miR-4738-3p hsa-miR-4312 hsa-miR-376a-2-5p hsa-miR-4537 hsa-miR-890 hsa-miR-1276 hsa-miR-6070 hsa-miR-92a-3p hsa-miR-5693 hsa-miR-6890-3p hsa-miR-4758-5p hsa-miR-371b-5p hsa-miR-3163 hsa-miR-155-5p hsa-miR-4725-5p hsa-miR-4728-5p hsa-miR-759 hsa-miR-383-3p hsa-miR-1910-3p hsa-miR-6787-3p hsa-miR-4786-5p hsa-miR-3689b-3p hsa-miR-508-5p
hsa-miR-4480 hsa-miR-550a-3-5p hsa-miR-1304-3p hsa-miR-219b-3p hsa-miR-30a-5p hsa-miR-652-5p hsa-miR-1271-5p hsa-miR-6128 hsa-miR-550a-5p hsa-miR-4433a-3p hsa-miR-24-3p hsa-miR-6779-5p hsa-miR-1262 hsa-miR-1307-3p hsa-miR-6746-5p hsa-miR-4717-3p hsa-miR-6849-3p hsa-miR-5586-3p hsa-miR-5690 hsa-miR-4485-5p hsa-miR-4684-5p hsa-miR-215-5p hsa-miR-382-5p hsa-miR-8485 hsa-miR-194-3p
hsa-miR-613 hsa-miR-4763-3p hsa-miR-1207-5p hsa-miR-616-5p hsa-miR-136-5p hsa-miR-196a-3p hsa-miR-661 hsa-miR-6860 hsa-miR-4649-3p hsa-miR-7151-3p hsa-miR-1257 hsa-miR-6512-3p hsa-miR-4701-3p hsa-miR-6785-5p hsa-miR-7705 hsa-miR-4736 hsa-miR-149-3p hsa-miR-769-5p hsa-miR-4638-5p hsa-miR-557 hsa-miR-6823-5p hsa-miR-3187-5p hsa-miR-6741-3p hsa-miR-3689a-3p hsa-miR-372-5p
hsa-miR-6771-3p hsa-miR-6811-3p hsa-miR-6827-3p
